Phenotype: sensitive to trichostatin A
Species: Schizosaccharomyces pombe
Database: PomBase single-locus phenotype annotations
Description: A phenotype observed in the vegetative growth phase of the life cycle in which cells show increased sensitivity to trichostatin A. Cells stop growing (and may die) at a concentration of trichostatin A that allows wild type cells to grow.
Identifier: FYPO:0002546
Synonyms: hypersensitive to trichostatin A; sensitive to trichostatin A during vegetative growth; sensitive to TSA
Parent terms: is a increased sensitivity to chemical during vegetative growth

Genes whose perturbation gives this phenotype (146):
- aal1 (ncRNA): aal1+ (wild_type, Overexpression, cell growth assay) PMID:34984977
- ada1 (adenosine deaminase Ada1): ada1delta (deletion, cell growth assay) PMID:37787768
- agl1 (maltose alpha-glucosidase Agl1): agl1delta (deletion, cell growth assay) PMID:37787768
- alg6 (glucosyltransferase Alg6): alg6delta (deletion, cell growth assay) PMID:37787768
- apm1 (AP-1 complex subunit mu): apm1delta (deletion, cell growth assay) PMID:23861937
- ase1 (antiparallel microtubule cross-linking factor Ase1): ase1delta (deletion, cell growth assay) PMID:37787768
- atg24 (autophagy associated protein Atg24): atg24delta (deletion, cell growth assay) PMID:37787768
- atp2 (F1F0 ATP synthase subunit beta): atp2delta (deletion, cell growth assay) PMID:37787768
- atp7 (F0-ATPase subunit D): atp7delta (deletion, cell growth assay) PMID:37787768
- bfr1 (plasma membrane brefeldin A efflux transporter Bfr1): bfr1delta (deletion, cell growth assay) PMID:21340088
- bst1 (GPI inositol deacylase): bst1delta (deletion, cell growth assay) PMID:37787768
- bun62 (WD repeat-containing protein): bun62delta (deletion, cell growth assay) PMID:23861937
- caf1 (CCR4-NOT core DEDD family RNase subunit Caf1): caf1delta (deletion, cell growth assay) PMID:37787768
- ccr4 (CCR4-Not complex subunit Ccr4): ccr4delta (deletion, cell growth assay) PMID:23861937
- ckk2 (calcium/calmodulin-dependent (CaMKK) protein kinase kinase Ckk2/Ppk34): ckk2delta (deletion, cell growth assay) PMID:37787768
- cnd3 (condensin complex non-SMC subunit Cnd3): cnd3-L269P (amino_acid_mutation, Not assayed or wild type, cell growth assay) PMID:25764183
- coq10 (ubiquinone-binding protein Coq10): coq10delta (deletion, cell growth assay) PMID:37787768
- cox5 (cytochrome c oxidase subunit V): cox5delta (deletion, cell growth assay) PMID:37787768
- cqd1 (ABC1 kinase family protein): cqd1delta (deletion, cell growth assay) PMID:34984977
- cti1 (Cut3-interacting exosome subunit Cti1): cti1delta (deletion, cell growth assay) PMID:37787768
- cyb502 (cytochrome b5): cyb502delta (deletion, cell growth assay) PMID:23861937
- dhm2 (protein dhm2): dhm2delta (deletion, cell growth assay) PMID:37787768
- dis1 (TOG/XMAP215 microtubule plus end tracking polymerase Dis1): dis1delta (deletion, cell growth assay) PMID:17004072; dis1-288 (unknown, Not assayed or wild type, cell growth assay) PMID:26510788
- dsc3 (protein dsc3): dsc3delta (deletion, cell growth assay) PMID:37787768
- ebp1 (protein Ebp1): ebp1delta (deletion, cell growth assay) PMID:23861937
- ecm29 (proteasome assembly chaperone Ecm29): ecm29delta (deletion, cell growth assay) PMID:23861937
- elp3 (elongator complex histone acetyltransferase subunit Elp3): elp3delta (deletion, cell growth assay) PMID:34984977
- elp4 (elongator complex subunit Elp4): elp4delta (deletion, cell growth assay) PMID:23861937
- erg28 (Erg28 protein): erg28delta (deletion, cell growth assay) PMID:37787768
- eri1 (double-strand siRNA ribonuclease Eri1): eri1delta (deletion, cell growth assay) PMID:37787768
- for3 (formin For3): for3delta (deletion, cell growth assay) PMID:23861937
- fsv1 (SNARE Stx8): fsv1delta (deletion, cell growth assay) PMID:37787768
- gap1 (GTPase-activating protein Gap1): gap1delta (deletion, cell growth assay) PMID:37787768
- ght5 (plasma membrane high-affinity glucose/fructose:proton symporter Ght5): ght5delta (deletion, cell growth assay) PMID:37787768
- git1 (C2 domain protein Git1): git1delta (deletion, cell growth assay) PMID:37787768
- git3 (G-protein-coupled receptor Git3): git3delta (deletion, cell growth assay) PMID:34984977
- gsf1 (protein gsf1): gsf1delta (deletion, cell growth assay) PMID:23861937
- gsk31 (serine/threonine protein kinase Gsk31): gsk31delta (deletion, cell growth assay) PMID:37787768
- gyp1 (GTPase-activating protein Gyp1): gyp1delta (deletion, cell growth assay) PMID:23861937
- hos2 (class 1 histone deacetylase Hos2): hos2delta (deletion, cell growth assay) PMID:9781677; hos2delta (deletion, cell growth assay) PMID:9628926
- hpz2 (zf PARP type zinc finger protein Hpz2): hpz2delta (deletion, cell growth assay) PMID:37787768
- ies6 (Ino80 complex subunit Les6): ies6delta (deletion, cell growth assay) PMID:37787768
- ilv5 (acetohydroxyacid reductoisomerase): ilv5delta (deletion, cell growth assay) PMID:37787768
- ime4 (mRNA (2'-O-methyladenosine-N(6)-)-methyltransferase): ime4delta (deletion, cell growth assay) PMID:37787768
- inh1 (ATPase inhibitor): inh1delta (deletion, cell growth assay) PMID:37787768
- ipk1 (inositol 1,3,4,5,6-pentakisphosphate (IP5) kinase): ipk1delta (deletion, cell growth assay) PMID:37787768
- irc6 (recombination protein Irc6): irc6delta (deletion, cell growth assay) PMID:23861937
- ker1 (DNA-directed RNA polymerase I complex subunit Ker1): ker1delta (deletion, cell growth assay) PMID:37787768
- kin1 (MARK/PAR-1 kinase Kin1): kin1delta (deletion, cell growth assay) PMID:37787768; kin1delta (deletion, cell growth assay) PMID:23861937
- lam2 (guanyl-nucleotide exchange factor Lam2): lam2delta (deletion, cell growth assay) PMID:23861937
- ltv1 (ribosome biogenesis protein Ltv1): ltv1delta (deletion, cell growth assay) PMID:37787768
- mag2 (DNA-3-methyladenine glycosylase Mag2): mag2delta (deletion, cell growth assay) PMID:37787768
- mas5 (DNAJ domain-containing protein Mas5): mas5delta (deletion, cell growth assay) PMID:37787768
- mcl1 (DNA polymerase alpha accessory factor Mcl1): mcl1delta (deletion, cell growth assay) PMID:23861937; mcl1delta (deletion, cell growth assay) PMID:16997270
- med13 (mediator complex subunit Med13): med13delta (deletion, cell growth assay) PMID:37787768
- mex67 (nucleoporin Mex67): mex67delta (deletion, cell growth assay) PMID:37787768
- mga2 (IPT/TIG ankyrin repeat-containing transcription regulator): mga2delta (deletion, cell growth assay) PMID:37787768
- moe1 (translation initiation factor eIF3d): moe1delta (deletion, cell growth assay) PMID:34984977
- mrpl1 (mitochondrial 54S ribosomal protein uL1m): mrpl1delta (deletion, cell growth assay) PMID:34984977
- mrpl39 (mitochondrial ribosomal protein subunit bL33m): mrpl39delta (deletion, cell growth assay) PMID:34984977
- mub1 (MYND-type zinc finger protein Mub1): mub1delta (deletion, cell growth assay) PMID:37787768
- mug8 (protein mug8): mug8delta (deletion, cell growth assay) PMID:37787768
- nrm1 (protein nrm1): nrm1delta (deletion, cell growth assay) PMID:37787768
- otu2 (OUT family ubiquitin-specific cysteine protease Otu2): otu2delta (deletion, cell growth assay) PMID:37787768
- pab1 (serine/threonine protein phosphatase PP2A regulatory subunit B-55 Pab1): pab1delta (deletion, cell growth assay) PMID:37787768
- pap1 (DNA-binding transcription factor, oxidative stress-responsive Pap1/Caf3): pap1delta (deletion, cell growth assay) PMID:23861937
- pbi2 (proteinase B inhibitor Pbi2): pbi2delta (deletion, cell growth assay) PMID:37787768
- pek1 (MAP kinase kinase Pek1): pek1delta (deletion, cell growth assay) PMID:34984977; pek1delta (deletion, cell growth assay) PMID:23861937
- pht1 (histone H2A.Z-like protein Pht1): pht1delta (deletion, cell growth assay) PMID:23861937
- phx1 (DNA-binding transcription factor, stationary phase-specific Phx1): phx1delta (deletion, cell growth assay) PMID:34984977
- plb3 (lysophospholipase Plb3): plb3delta (deletion, cell growth assay) PMID:37787768
- pof10 (F-box/WD repeat protein Pof10): pof10delta (deletion, cell growth assay) PMID:37787768
- pof3 (F-box protein Pof3): pof3delta (deletion, cell growth assay) PMID:16997270
- ppc1 (phosphopantothenate-cysteine ligase): ppc1-537 (amino_acid_mutation, Not assayed or wild type, cell growth assay) PMID:23091701
- psg1 (protein psg1): psg1delta (deletion, cell growth assay) PMID:37787768
- pst1 (Clr6 I prime and Rpd3L histone deacetylase complex subunit Pst1): pst1-1 (partial_amino_acid_deletion, Not assayed or wild type, cell growth assay) PMID:10022921
- ptf2 (protein ptf2): ptf2delta (deletion, cell growth assay) PMID:37787768
- pub1 (HECT-type ubiquitin-protein ligase E3 Pub1): pub1delta (deletion, cell growth assay) PMID:37787768
- puf1 (RNA-binding protein): puf1delta (deletion, cell growth assay) PMID:23861937
- pvg3 (galactosylxylosylprotein 3-beta-galactosyltransferase Pvg1): pvg3delta (deletion, cell growth assay) PMID:37787768
- pxl1 (paxillin-like protein Pxl1): pxl1delta (deletion, cell growth assay) PMID:23861937
- rav2 (RAVE complex subunit Rav2): rav2delta (deletion, cell growth assay) PMID:23861937
- rcd1 (CCR4-NOT complex subunit Rcd1): rcd1delta (deletion, cell growth assay) PMID:23861937
- red1 (protein Red1): red1delta (deletion, cell growth assay) PMID:23861937
- rga7 (Rho-type GTPase-activating protein Rga7): rga7delta (deletion, cell growth assay) PMID:37787768
- rgp1 (protein sat1): rgp1delta (deletion, cell growth assay) PMID:23861937
- rnc1 (RNA-binding protein Rnc1): rnc1delta (deletion, cell growth assay) PMID:23861937
- rpl2102 (60S ribosomal protein eL21): rpl2102delta (deletion, cell growth assay) PMID:37787768
- rqt2 (ATP-dependent RNA helicase): rqt2delta (deletion, cell growth assay) PMID:37787768
- rsc1 (RSC complex bromodomain subunit Rsc1): rsc1delta (deletion, cell growth assay) PMID:37787768
- rud3 (golgin protein Rud3): rud3delta (deletion, cell growth assay) PMID:23861937
- sde2 (splicing regulator Sde2): sde2delta (deletion, cell growth assay) PMID:37787768; sde2delta (deletion, cell growth assay) PMID:23861937
- sec67 (translocation subcomplex subunit Sec72): sec67delta (deletion, cell growth assay) PMID:37787768
- sep1 (DNA-binding forkhead transcription factor Sep1): sep1delta (deletion, cell growth assay) PMID:37787768
- set3 (putative histone H3 lysine methyltransferase Set3): set3delta (deletion, cell growth assay) PMID:23861937
- sir2 (histone deacetylase, Sirtuin family, NAD-dependent Sir2): sir2delta (deletion, cell growth assay) PMID:23861937
- sme2 (ncRNA): sme2+ (wild_type, Overexpression, cell growth assay) PMID:34984977
- SPOM_SPAC1039.08 (serine acetyltransferase): soa1delta (deletion, cell growth assay) PMID:37787768
- SPOM_SPAC10F6.14C (ABC1 kinase family protein): SPAC10F6.14cdelta (deletion, cell growth assay) PMID:34984977
- SPOM_SPAC11D3.10 (cysteine desulfurase nifs family protein): SPAC11D3.10delta (deletion, cell growth assay) PMID:37787768
- SPOM_SPAC16A10.03C (Pep5/Vps11-like zinc finger domain-containing protein): SPAC16A10.03cdelta (deletion, cell growth assay) PMID:37787768
- SPOM_SPAC17H9.06C (uncharacterized protein): SPAC17H9.06cdelta (deletion, cell growth assay) PMID:37787768
- SPOM_SPAC186.07C (hydroxyacid dehydrogenase): SPAC186.07cdelta (deletion, cell growth assay) PMID:37787768
- SPOM_SPAC27E2.11C (Schizosaccharomyces specific protein): SPAC27E2.11cdelta (deletion, cell growth assay) PMID:37787768
- SPOM_SPAP8A3.07C (phospho-2-dehydro-3-deoxyheptonate aldolase): aro3delta (deletion, cell growth assay) PMID:37787768
- SPOM_SPBC1703.13C (inorganic phosphate transporter): mir1delta (deletion, cell growth assay) PMID:37787768
- SPOM_SPBC18E5.01 (cycloisomerase 2 family protein): SPBC18E5.01delta (deletion, cell growth assay) PMID:37787768
- SPOM_SPBC18E5.10 (Fe-sulfur cluster assembly protein): SPBC18E5.10delta (deletion, cell growth assay) PMID:37787768
- SPOM_SPBPB2B2.14C (uncharacterized protein): SPBPB2B2.14cdelta (deletion, cell growth assay) PMID:23861937
- SPOM_SPCC1259.16 (uncharacterized protein): SPCC1259.16delta (deletion, cell growth assay) PMID:37787768
- SPOM_SPCC63.06 (WD repeat-containing protein): wdr89delta (deletion, cell growth assay) PMID:37787768
- SPOM_SPCC757.13 (dipeptide transmembrane transporter): SPCC757.13delta (deletion, cell growth assay) PMID:37787768
- SPOM_SPNCRNA.1097 (ncRNA): SPNCRNA.1097+ (wild_type, Overexpression, cell growth assay) PMID:34984977
- SPOM_SPNCRNA.1154 (ncRNA): SPNCRNA.1154+ (wild_type, Overexpression, cell growth assay) PMID:34984977
- SPOM_SPNCRNA.1249 (ncRNA): SPNCRNA.1249+ (wild_type, Overexpression, cell growth assay) PMID:34984977
- SPOM_SPNCRNA.1624 (ncRNA): SPNCRNA.1624+ (wild_type, Overexpression, cell growth assay) PMID:34984977
- SPOM_SPNCRNA.335 (ncRNA): SPNCRNA.335+ (wild_type, Overexpression, cell growth assay) PMID:34984977
- SPOM_SPNCRNA.348 (ncRNA): SPNCRNA.348+ (wild_type, Overexpression, cell growth assay) PMID:34984977
- SPOM_SPNCRNA.382 (ncRNA): SPNCRNA.382+ (wild_type, Overexpression, cell growth assay) PMID:34984977
- SPOM_SPNCRNA.383 (ncRNA): SPNCRNA.383+ (wild_type, Overexpression, cell growth assay) PMID:34984977
- SPOM_SPNCRNA.399 (ncRNA): SPNCRNA.399+ (wild_type, Overexpression, cell growth assay) PMID:34984977
- SPOM_SPNCRNA.627 (ncRNA): SPNCRNA.144delta606-995 (partial_nucleotide_deletion, cell viability assay) PMID:34984977
- SPOM_SPNCRNA.628 (ncRNA): SPNCRNA.628(732-1573) (partial_nucleotide_deletion, Overexpression, cell growth assay) PMID:34984977
- SPOM_SPNCRNA.738 (ncRNA): SPNCRNA.738+ (wild_type, Overexpression, cell growth assay) PMID:34984977
- srb11 (cyclin CycC-like Srb mediator subunit Srb11): srb11delta (deletion, cell growth assay) PMID:37787768
- swi1 (replication fork protection complex subunit Swi1): swi1delta (deletion, cell growth assay) PMID:30992049
- tho7 (THO complex subunit Tho7): tho7delta (deletion, cell growth assay) PMID:23861937
- tif308 (translation initiation factor eIF3h (p40)): tif308delta (deletion, cell growth assay) PMID:34984977
- tif310 (translation initiation factor eIF3j (p35)): tif310delta (deletion, cell growth assay) PMID:34984977
- toe1 (protein toe1): toe1delta (deletion, cell growth assay) PMID:37787768
- tom7 (mitochondrial TOM complex subunit Tom7): tom7delta (deletion, cell growth assay) PMID:37787768
- tor1 (TORC2 serine/threonine protein kinase Tor1): tor1delta (deletion, cell growth assay) PMID:34984977
- trm61 (tRNA (m1A) methyltransferase complex catalytic subunit Trm61): trm61delta (deletion, cell growth assay) PMID:37787768
- tsc1 (Rheb GAP, hamartin Tsc1): tsc1delta (deletion, cell growth assay) PMID:23861937
- tsr401 (20S rRNA accumulation protein 4): tsr401delta (deletion, cell growth assay) PMID:37787768
- ubp14 (ubiquitin hydrolase Ubp14): ubp14delta (deletion, cell growth assay) PMID:23861937
- ubr11 (ubiquitin-protein ligase E3 Ubr11): ubr11delta (deletion, cell growth assay) PMID:23861937
- vps11 (HOPs complex subunit Pep5/Vps11): vps11delta (deletion, cell growth assay) PMID:37787768
- vps26 (retromer complex arrestin related endocytic adaptor ubunit Vps26): vps26delta (deletion, cell growth assay) PMID:37787768; vps26delta (deletion, cell growth assay) PMID:23861937
- vps29 (retromer complex subunit Vps29): vps29delta (deletion, cell growth assay) PMID:23861937
- vps5 (retromer complex subunit Vps5): vps5delta (deletion, cell growth assay) PMID:23861937
- vps71 (Swr1 complex histone chaperone module subunit Vps71): vps71delta (deletion, cell growth assay) PMID:23861937
- vps901 (guanine nucleotide exchange factor Vps901): vps901delta (deletion, cell growth assay) PMID:23861937
- whi2 (phosphatase activator): whi2delta (deletion, cell growth assay) PMID:37787768
- ymr1 (myotubularin family phosphatidylinositol-3-phosphatase): ymr1delta (deletion, cell growth assay) PMID:37787768
- zta1 (NADPH quinone oxidoreductase/ARE-binding protein): zta1delta (deletion, cell growth assay) PMID:37787768
